Compound: Go 6976
Species: Homo sapiens
Database: DSigDB
Evidence: PubChem bioassay activity

Targets (1):
- STK33 (serine/threonine kinase 33)
